regulation of MAPK cascade
Homo sapiens, Harmonizome dataset GO Biological Process Annotations 2023

Any process that modulates the frequency, rate or extent of signal transduction mediated by the MAP kinase (MAPK) cascade. (Gene Ontology, GO_0043408)

Link: http://amigo.geneontology.org/amigo/term/GO_0043408
Set type: biological process
Association: gene-biological process associations from curated gene annotations
Measurement: association by literature curation

Genes (205):
ABCA7 ADRA1B ADRA1D ADRA2A ADRA2B ADRA2C ADRB2 ADRB3 ALOX12B APIP ARHGEF5 ART4 ATP6AP2 AVPI1 AVPR1B BCAR3 BMP2 BMP4 CARTPT CASC2 CAV1 CAV2 CAV3 CCNA2 CD24
CD4 CD74 CD81 CEACAM1 CHRNA7 CRIPTO CSF1R CX3CL1 DAB2IP DAG1 DHX33 DOK2 DOK3 DOK4 DOK5 DOK6 DUSP1 DUSP13B DUSP16 DUSP19 DUSP2 DUSP26 DUSP29 DUSP3 DUSP4
DUSP5 DUSP6 DUSP7 DUSP8 DUSP9 EGF EGFR EIF2AK2 EPHA2 EPHA7 EPHA8 EPHB1 ERBB2 ETFA F2R FAS FCRL3 FGF10 FGF2 FGFR1 FGFR2 FGFR3 FLT1 FLT3 FLT4
FN1 GDF15 GFRAL GHRL GPER1 GPR37 GPR37L1 GRAP GRAP2 GRB2 GREM1 GRM4 GSDME GSTP1 HLA-DRB1 HMGB1 HRAS IAPP IGF1 IGF1R IGF2 IGFBP6 IL11 IL1B IL6
INAVA INS INSR IQGAP1 JCAD KDR KIT KSR1 LAMTOR1 LAPTM5 LBH LEP LIF LILRB4 LILRP2 LPAR1 LYN MAP2K1 MAP2K2 MAP4K1 MAP4K4 MAPK1 MAPK3 MINK1 MMP8
MOS MYDGF MYOC NBR1 NEK10 NF1 NTRK2 OSM P2RX7 PAGE4 PAK1 PAK2 PAK3 PAK4 PAK6 PDGFA PDGFB PEBP1 PELI2 PHB2 PHLPP1 PIK3R2 PKHD1 PLCE1 PLCG2
PPEF2 PPIA PPP2R1A PRDM11 PRDM15 PSMD10 PTPN6 PTPRC PTPRJ RAF1 RASGRP1 REN RET RIT2 RNF41 ROCK1 ROCK2 ROS1 RRAS RYK SACK1D SHC1 SLA SOD1 SOX2
SPRED1 SPRED2 SPRED3 SPRY3 STK3 STK4 STYX STYXL2 SYK TAOK2 TAOK3 TBX1 TEK TGFBR1 TGFBR3 THPO TIRAP TLR9 TMEM106A TNF TNIK TRAF7 TRIM5 ULK4 VRK2
WDR54 WWC1 YWHAZ ZDHHC17 ZNF622
